Organism: Mus musculus
Source: DIANA-TarBase v9

Targets supported by HITS-CLIP (11):
- Actb (actin, beta)
- Dll1 (delta like canonical Notch ligand 1)
- Eif3c (eukaryotic translation initiation factor 3, subunit C)
- Rasgrp1 (RAS guanyl releasing protein 1)
- Rnf113a2 (ring finger protein 113A2)
- Rnf222 (ring finger protein 222)
- Satb1 (special AT-rich sequence binding protein 1)
- Trib1 (tribbles pseudokinase 1)
- Zbtb41 (zinc finger and BTB domain containing 41)
- Zfp275 (zinc finger protein 275)
- Zfyve1 (zinc finger, FYVE domain containing 1)

microRNA: mmu-miR-669f-5p
